# negative regulation of motile cilium assembly

Organism: Canis lupus familiaris
Source: Gene Ontology annotations
Aspect: biological process
Evidence codes: IEA electronic annotation

Any process that stops, prevents or reduces the frequency, rate or extent of motile cilium assembly.

Genes annotated directly (2):
- RAB10 (RAB10, member RAS oncogene family): involved in, IEA
- KATNIP (katanin interacting protein): involved in, IEA

Identifier: GO:1905504
Parent terms: is a negative regulation of cilium assembly; is a regulation of motile cilium assembly
Regulates: negatively regulates motile cilium assembly
